Organism: Sus scrofa
Source: Gene Ontology annotations
Aspect: biological process
Evidence codes: IEA electronic annotation

Genes annotated directly (2):
- RAB11FIP2 (RAB11 family interacting protein 2): involved in, IEA
- PRKCE (protein kinase C epsilon): involved in, IEA

GO term: TRAM-dependent toll-like receptor 4 signaling pathway
The series of molecular signals initiated by a ligand binding to a toll-like receptor 4 where the TRAM adaptor mediates transduction of the signal. Toll-like 4 receptors are pattern recognition receptors that bind bacterial lipopolysaccharide (LPS) to initiate an innate immune response.
Identifier: GO:0035669
Synonyms: TRAM-dependent TLR4 signaling pathway; TRAM-dependent toll-like receptor 4 signalling pathway
Parent terms: is a toll-like receptor 4 signaling pathway; is a TRAM-dependent toll-like receptor signaling pathway
